Curated Gene Ontology annotations of one organism
Evidence codes: ISS sequence or structural similarity

(2E,6E)-farnesyl diphosphate synthase activity (molecular function, GO:0004337)
- idtG (Geranylgeranyl pyrophosphate synthase idtG): enables, ISS

dimethylallyltranstransferase activity (molecular function, GO:0004161)
- idtG: enables, ISS

geranylgeranyl diphosphate synthase activity (molecular function, GO:0004311)
- idtG: enables, ISS

Organism: Claviceps paspali
